Organism: Danio rerio
Source: FishEnrichr library GO Biological Process 2018
Set type: genes annotated to a Gene Ontology biological process

Genes (42):
- adarb1a (adenosine deaminase RNA specific B1a)
- arl6ip1 (ARL6 interacting reticulophagy regulator 1)
- bmp5 (bone morphogenetic protein 5)
- cax1 (cation/H+ exchanger protein 1)
- ctr9 (CTR9 component of Paf1/RNA polymerase II complex)
- dhrs9 (dehydrogenase/reductase 9)
- dla (deltaA)
- dlx2a (distal-less homeobox 2a)
- eif3ba (eukaryotic translation initiation factor 3, subunit Ba)
- erbb3b (erb-b2 receptor tyrosine kinase 3b)
- fgf3 (fibroblast growth factor 3)
- foxd3 (forkhead box D3)
- foxi1 (forkhead box i1)
- gria2a (glutamate ionotropic receptor AMPA type subunit 2a)
- hmgcrb (3-hydroxy-3-methylglutaryl-CoA reductase b)
- kbtbd8 (kelch repeat and BTB domain containing 8)
- klhl12 (kelch like family member 12)
- leo1 (LEO1 component of Paf1/RNA polymerase II complex)
- med12 (mediator complex subunit 12)
- mych (myelocytomatosis oncogene homolog)
- myf5 (myogenic factor 5)
- olfm2a (olfactomedin 2a)
- pef1 (penta-EF-hand domain containing 1)
- polr1a (RNA polymerase I subunit A)
- pparda (peroxisome proliferator-activated receptor delta a)
- prdm1a (PR domain containing 1a, with ZNF domain)
- rgs2 (regulator of G protein signaling 2)
- rtf1 (RTF1 homolog, Paf1/RNA polymerase II complex component)
- sema3d (sema domain, immunoglobulin domain (Ig), short basic domain, secreted, (semaphorin) 3D)
- sf3b1 (splicing factor 3b, subunit 1)
- smarca4a (SWI/SNF related BAF chromatin remodeling complex subunit ATPase 4a)
- sox10 (SRY-box transcription factor 10)
- sox8a (SRY-box transcription factor 8a)
- sox8b (SRY-box transcription factor 8b)
- tapt1b (transmembrane anterior posterior transformation 1b)
- tbx1 (T-box transcription factor 1)
- tfap2a (transcription factor AP-2 alpha)
- tfap2c (transcription factor AP-2 gamma (activating enhancer binding protein 2 gamma))
- vgll2a (vestigial-like family member 2a)
- wtip (WT1 interacting protein)
- zic2a (zic family member 2 (odd-paired homolog, Drosophila), a)
- zic2b (zic family member 2 (odd-paired homolog, Drosophila) b)

Gene list: stem cell development (GO:0048864)
